ZBTB49
Homo sapiens, miEAA, miRTarBase mature

microRNAs (11):
hsa-miR-10b-3p, hsa-miR-1249-5p, hsa-miR-3942-3p, hsa-miR-3977, hsa-miR-4433a-3p, hsa-miR-4768-3p, hsa-miR-4779, hsa-miR-5100, hsa-miR-556-5p, hsa-miR-6797-5p, hsa-miR-6807-5p
